cellular response to glucose stimulus
Bos taurus, Gene Ontology annotations

Any process that results in a change in state or activity of a cell (in terms of movement, secretion, enzyme production, gene expression, etc.) as a result of a glucose stimulus.

Identifier: GO:0071333
Parent terms: is a intracellular glucose homeostasis; is a response to glucose; is a cellular response to hexose stimulus
Child terms with annotated genes: glucose mediated signaling pathway (3); insulin secretion involved in cellular response to glucose stimulus (7)
Aspect: biological process
Evidence codes: IBA biological aspect of ancestor; IEA electronic annotation; ISS sequence or structural similarity

Genes annotated directly (5):
- IGF1R (insulin like growth factor 1 receptor): involved in, IBA
- PCK1 (phosphoenolpyruvate carboxykinase 1): involved in, IEA; ISS; IBA
- PCK2 (phosphoenolpyruvate carboxykinase 2, mitochondrial): involved in, IBA
- SLC39A14 (solute carrier family 39 member 14): involved in, ISS
- UCP2 (uncoupling protein 2): involved in, ISS; IEA

Genes annotated directly: involved in, IEA (13):
- AGER (advanced glycosylation end-product specific receptor)
- CYP7A1 (cytochrome P450 family 7 subfamily A member 1)
- ERN1 (endoplasmic reticulum to nucleus signaling 1)
- GPER1 (G protein-coupled estrogen receptor 1)
- KAT5 (lysine acetyltransferase 5)
- KCNB1 (potassium voltage-gated channel subfamily B member 1)
- MIR320A-1 (microRNA mir-320a-1)
- MIR320A-2 (microRNA mir-320a-2)
- OGT (O-linked N-acetylglucosamine (GlcNAc) transferase)
- PRKACA (protein kinase cAMP-activated catalytic subunit alpha)
- RPTOR (regulatory associated protein of MTOR complex 1)
- SLC12A7 (solute carrier family 12 member 7)
- USF1 (upstream transcription factor 1)

Complexes and other annotated entities (1):
- Bta-Mir-320-P1d_pre stem-loop: involved in, IEA

Further genes annotated to more specific terms (7):
PTPRN, FSHR, SELENOT, FSHB, MLXIPL, RAB11B, RAB11FIP2
